Organism: Homo sapiens
Source: miEAA, miRPathDB GO Biological process mature

microRNAs (2):
- hsa-miR-155-5p
- hsa-miR-33a-5p

microRNA set: zinc ion import across plasma membrane
